Kinase: STK24 (serine/threonine kinase 24)
Organism: Homo sapiens
Source: KEA3, PhosphoSitePlus 2021 library
Content: substrates from PhosphoSitePlus

Substrates (5):
PPP1R14C, RAB8A, STK24, STK38L, TAOK1
